Pathway: Pheniramine H1-Antihistamine Action
Species: Rattus norvegicus
Database: SMPDB, Enrichment Map gene sets
Identifier: SMP0056662
Note: members projected from human orthologs

Genes (7):
Nfkb1, Plcb1, Prkcb, Itpr1, Gnaq, Hrh1, Gnb1
